Disease: congenital myopathy 25
Species: Drosophila melanogaster
Database: Alliance of Genome Resources disease annotations
Description: A congenital myopathy characterized by prominent facial, ocular, and bulbar features that has material basis in homozygous mutation in the JPH1 gene on chromosome 8q21.
Identifier: DOID:0061256
Synonyms: CMYO25
Parent terms: is a autosomal recessive disease; is a congenital myopathy
Evidence codes: IEA electronic annotation

Associated genes (1):
- jp (junctophilin): implicated via orthology, IEA based on JPH1 (Hsa)
